microRNA set: negative regulation of protein secretion (GO:0050709)
Species: Mus musculus
Database: miEAA, GO Annotations indirect mature

microRNAs (30):
mmu-let-7b-5p, mmu-let-7d-5p, mmu-miR-124-3p, mmu-miR-136-5p, mmu-miR-146a-5p, mmu-miR-146b-5p, mmu-miR-15a-5p, mmu-miR-17-5p, mmu-miR-181a-5p, mmu-miR-186-5p, mmu-miR-1954, mmu-miR-1969, mmu-miR-223-3p, mmu-miR-26a-5p, mmu-miR-301b-3p, mmu-miR-324-3p, mmu-miR-331-5p, mmu-miR-335-3p, mmu-miR-3473c, mmu-miR-34b-5p, mmu-miR-425-5p, mmu-miR-466b-5p, mmu-miR-466c-5p, mmu-miR-466o-5p, mmu-miR-5098,
mmu-miR-511-3p, mmu-miR-541-5p, mmu-miR-758-3p, mmu-miR-9-5p, mmu-miR-96-3p
